Relations of Homo sapiens CALM2 in curated interaction databases, through Pathway Commons (part 1 of 2)

CALM2 interacts with AAR2 (BioGRID) [PMID 28515276]; AATK (IntAct/BioGRID) [PMID 35384245]; ABCD3 (BioGRID) [PMID 35271311]; ABHD10 (BioGRID) [PMID 35271311]; ABL2 (BioGRID) [PMID 33961781]; ACADM (BioGRID) [PMID 15840729]; ACE2 (IntAct/BioGRID) [PMID 18070603, 19164471, 34709727]; ACTB (IntAct) [PMID 16512683]; ACTC1 (BioGRID) [PMID 30890647]; ACTN2 (IntAct/DIP) [PMID 9009191, 16512683]; ACTN4 (BioGRID) [PMID 35271311]; ACTR2 (BioGRID) [PMID 35271311]; ADAMTS12 (BioGRID) [PMID 25416956]; ADAR (IntAct) [PMID 22810585]; ADCY8 (BioGRID/HPRD) [PMID 10075700, 16258073]; ADCYAP1R1 (BIND/IntAct/HPRD) [PMID 15670850]; ADD1 (HPRD) [PMID 8663089]; ADD2 (HPRD) [PMID 7490111]; ADORA2A (IntAct) [PMID 19632986]; ADRB2 (BioGRID) [PMID 23798571]; ADSS2 (DIP) [PMID 16299511]; AGAP3 (BioGRID) [PMID 33961781]; AGR2 (HPRD) [PMID 11448995]; AIF1L (BioGRID) [PMID 35271311]; AKAP5 (BioGRID/HPRD) [PMID 9202019].
CALM2 interacts with AKAP6 (BioGRID) [PMID 15840729]; AKAP9 (BioGRID/HPRD) [PMID 12221128, 33961781]; AKT1 (BioGRID) [PMID 15840729]; ALK (IntAct/BioGRID) [PMID 35384245]; AMFR (BioGRID) [PMID 30230921]; AMOT (BioGRID) [PMID 35271311]; AMPH (BioGRID) [PMID 27093085]; ANKS6 (BioGRID) [PMID 35271311]; ANLN (IntAct/BioGRID) [PMID 26496610, 31586073, 33961781]; ANP32A (BioGRID) [PMID 24981860]; ANP32B (BioGRID) [PMID 24981860]; ANPEP (BioGRID) [PMID 34709727]; ANXA5 (BioGRID) [PMID 24981860]; APEX1 (BioGRID) [PMID 28986522]; API5 (BioGRID) [PMID 27684187]; APP (IntAct) [PMID 32814053]; APPBP2 (BioGRID) [PMID 25416956]; AR (BioGRID/HPRD) [PMID 14695896, 32814769, 35785414]; ARFIP2 (BioGRID) [PMID 33961781]; ARHGAP19 (BioGRID) [PMID 35271311]; ARHGAP21 (BioGRID) [PMID 33961781, 35271311]; ARHGAP8 (BioGRID) [PMID 33961781]; ARHGEF12 (BioGRID) [PMID 35271311]; ARHGEF17 (BioGRID) [PMID 33961781]; ARHGEF7 (BioGRID) [PMID 22588125].
CALM2 interacts with ARL6IP6 (BioGRID) [PMID 35271311]; ARMC1 (BioGRID) [PMID 15840729]; ARNT (BioGRID) [PMID 27684187, 33961781]; ARPC1A (BioGRID) [PMID 35271311]; ARPC2 (BioGRID) [PMID 35271311]; ARPC3 (BioGRID) [PMID 35271311]; ARPC4 (BioGRID) [PMID 35271311]; ARPC5 (BioGRID) [PMID 35271311]; ARPC5L (BioGRID) [PMID 35271311]; ARRB1 (IntAct/BioGRID) [PMID 17620599]; ARRB2 (IntAct/BioGRID) [PMID 17620599]; ASCL2 (HPRD) [PMID 10757985]; ASPM (IntAct/BioGRID) [PMID 28436967, 33961781, 35271311]; ATF2 (IntAct) [PMID 22304920]; ATP2B1 (BioGRID/HPRD) [PMID 1332771, 18201104, 33961781, 35271311]; ATP2B2 (BioGRID) [PMID 33961781]; ATP2B3 (BioGRID) [PMID 33961781]; ATP2B4 (BIND/DIP/BioGRID) [PMID 10493800, 33961781, 35271311]; ATP5IF1 (BioGRID) [PMID 24981860]; ATRX (BioGRID) [PMID 15840729, 35271311]; AURKB (BioGRID) [PMID 23370391, 31586073]; AXL (IntAct/BioGRID) [PMID 35384245]; BAG1 (BioGRID) [PMID 34428256]; BAG5 (BioGRID) [PMID 32850835]; BAP1 (BioGRID) [PMID 35446349].
CALM2 interacts with BASP1 (BioGRID) [PMID 24981860]; BBS2 (IntAct) [PMID 25552655]; BBS5 (IntAct) [PMID 25552655]; BCL2L1 (BioGRID) [PMID 27684187]; BIN1 (BioGRID) [PMID 27093085]; BLMH (BioGRID) [PMID 24981860]; BLTP3A (BioGRID) [PMID 33961781]; BMI1 (BioGRID) [PMID 24457600]; BRWD1 (BioGRID) [PMID 15840729]; BSG (BioGRID) [PMID 35271311]; BTF3 (BioGRID) [PMID 33644029]; BVES (BioGRID) [PMID 33961781]; C11orf65 (IntAct/BioGRID) [PMID 25416956, 32296183]; C4orf3 (BioGRID) [PMID 21516116]; C5AR2 (BioGRID) [PMID 28298427]; C9orf40 (BioGRID) [PMID 33961781]; CABIN1 (BIND) [PMID 15902271]; CACNA1A (IntAct/BioGRID) [PMID 21078624]; CACNA1C (BIND/IntAct/DIP/BioGRID) [PMID 14527397, 15140941, 16299511, 16338416, 18535142, 19279214 and 1 more]; CACNG2 (HPRD) [PMID 15902271]; CALCR (BIND/IntAct) [PMID 15670850]; CALD1 (BioGRID/HPRD) [PMID 9003189, 11736632]; CALM1 (BIND/IntAct/BioGRID) [PMID 1519061, 9468306, 10207003, 11807546, 12485993, 12577052 and 11 more]; CALM3 (BioGRID) [PMID 35271311]; CALML3 (BioGRID) [PMID 33961781, 35271311].
CALM2 interacts with CALR (BioGRID) [PMID 24981860]; CAMK1 (IntAct/DIP/BioGRID/HPRD) [PMID 7559563, 20668654, 33961781, 35271311]; CAMK1D (IntAct/BioGRID) [PMID 28514442, 33961781]; CAMK2A (IntAct/DIP/BioGRID) [PMID 17353931, 20668654, 21884935]; CAMK2B (IntAct/DIP/BioGRID) [PMID 12810722, 20668654, 33961781, 35271311]; CAMK2D (IntAct/DIP/BioGRID) [PMID 20668654, 33961781, 35271311]; CAMK2G (IntAct/DIP/BioGRID/HPRD) [PMID 10860555, 20668654, 33961781, 35271311]; CAMK4 (IntAct/DIP) [PMID 20668654]; CAMKK1 (BioGRID/HPRD) [PMID 7642608, 33961781, 35271311]; CAMKK2 (IntAct/BioGRID/HPRD) [PMID 11395482, 20562859, 33961781, 35271311]; CAMKMT (BioGRID) [PMID 23349634, 33961781]; CAMTA2 (IntAct/BioGRID) [PMID 25416956, 32296183]; CAPZA1 (BioGRID) [PMID 35271311]; CAPZA2 (BioGRID) [PMID 35271311]; CAPZB (BioGRID) [PMID 35271311]; CASP8AP2 (BioGRID) [PMID 15840729]; CBL (BioGRID) [PMID 22588125]; CCDC102A (BioGRID) [PMID 33961781]; CCDC124 (BioGRID) [PMID 35271311]; CCDC14 (BioGRID) [PMID 15840729]; CCDC8 (BioGRID) [PMID 33961781, 35271311]; CCDC88A (BioGRID) [PMID 33961781]; CCNA2 (BioGRID) [PMID 14695896]; CCND2 (BioGRID) [PMID 22323446]; CCNE1 (BioGRID) [PMID 16627785, 21372285].
CALM2 interacts with CCNF (BioGRID) [PMID 33729478, 36114006]; CCP110 (IntAct/BioGRID) [PMID 16760425, 17719545, 18694559, 26638075, 27173435, 35271311]; CD33 (IntAct/BioGRID) [PMID 28514442, 33961781]; CDC37L1 (BioGRID) [PMID 15840729]; CDC42 (IntAct/BioGRID) [PMID 31980649, 35271311]; CDC5L (BioGRID) [PMID 15840729]; CDC73 (BioGRID) [PMID 33961781, 35271311]; CDK5RAP2 (IntAct/BioGRID) [PMID 35271311, 35709258]; CDK9 (BioGRID) [PMID 27684187]; CDY2A (BioGRID) [PMID 16512683]; CDY2B (BioGRID) [PMID 16512683]; CENPJ (IntAct/BioGRID) [PMID 26638075]; CEP104 (IntAct/BioGRID) [PMID 26638075]; CEP131 (BioGRID) [PMID 35271311]; CEP290 (IntAct/BioGRID) [PMID 18694559, 23446637, 26638075, 27173435, 33961781, 35271311]; CEP63 (IntAct) [PMID 35709258]; CEP78 (BioGRID) [PMID 24981860]; CEP97 (IntAct/BioGRID) [PMID 17719545, 18694559, 26638075, 27173435, 35271311]; CETN1 (IntAct/BioGRID) [PMID 16760425, 18694559]; CETN2 (BioGRID) [PMID 35271311]; CETN3 (BioGRID) [PMID 35271311]; CFL1 (BioGRID) [PMID 35271311]; CFTR (IntAct/BioGRID) [PMID 26618866, 29924966, 35156780, 36012204]; CHEK2 (BioGRID) [PMID 33901880]; CHMP1A (BioGRID) [PMID 33961781].
CALM2 interacts with CHMP4B (BioGRID) [PMID 31586073]; CHRM3 (BioGRID) [PMID 28298427]; CHUK (IntAct) [PMID 14743216]; CIR1 (BioGRID) [PMID 33961781]; CIT (BioGRID) [PMID 31586073]; CKMT1A (BioGRID) [PMID 15840729]; CKMT1B (BioGRID) [PMID 15840729]; CLEC4D (BioGRID) [PMID 34709727]; CLEC4E (BioGRID) [PMID 34709727]; CLEC7A (BioGRID) [PMID 25416956]; CLINT1 (BioGRID) [PMID 15840729]; CLIP1 (BioGRID) [PMID 15840729]; CLTB (HPRD) [PMID 7836475]; CNGA2 (HPRD) [PMID 12626507]; CNN1 (BioGRID/HPRD) [PMID 2161834, 2455687]; COX6C (IntAct/BioGRID) [PMID 27173435]; CRHR1 (BIND/IntAct/HPRD) [PMID 15670850]; CSF1R (IntAct/BioGRID) [PMID 35384245]; CSNK2A1 (BioGRID/HPRD) [PMID 3472906, 11827172, 12901717]; CSNK2A2 (HPRD) [PMID 8639568]; CSNK2B (BioGRID) [PMID 11827172, 12901717]; CTBP1 (IntAct/BioGRID) [PMID 31041561, 36688959]; CTNNB1 (BioGRID) [PMID 27684187]; CTPS1 (BioGRID) [PMID 35831314]; CTSB (BioGRID) [PMID 34709727].
CALM2 interacts with CTSL (BioGRID) [PMID 34709727]; CTSS (BioGRID) [PMID 34709727]; CTTN (BioGRID) [PMID 35271311]; CTTNBP2NL (BioGRID) [PMID 35271311]; CUL1 (BioGRID) [PMID 21145461]; CUL3 (BioGRID) [PMID 21145461, 35563538]; CUL4B (BioGRID) [PMID 21145461]; CUL7 (BioGRID) [PMID 33961781, 35271311]; CYLD (BioGRID) [PMID 27591049]; DAPK1 (IntAct/BioGRID) [PMID 15048887, 20103772]; DBN1 (IntAct/BioGRID) [PMID 26496610]; DCTN2 (BioGRID) [PMID 10827182]; DCUN1D1 (BioGRID) [PMID 15840729]; DDAH1 (BioGRID) [PMID 15840729]; DDIT4L (IntAct/BioGRID) [PMID 32296183]; DDR2 (IntAct/BioGRID) [PMID 35384245]; DDRGK1 (BioGRID) [PMID 32807901]; DDX21 (BioGRID) [PMID 15840729]; DDX39B (BioGRID) [PMID 24981860, 27684187]; DDX3X (BioGRID) [PMID 17696464]; DDX49 (BioGRID) [PMID 33961781, 35271311]; DDX5 (BioGRID/HPRD) [PMID 7525583, 15840729, 17696464]; DDX55 (BioGRID) [PMID 35271311]; DENND4A (BioGRID) [PMID 33961781, 35271311]; DENND4B (BioGRID) [PMID 33961781].
CALM2 interacts with DENND4C (BioGRID) [PMID 33961781, 35271311]; DHX30 (BioGRID) [PMID 35271311]; DIDO1 (BioGRID) [PMID 35271311]; DIRAS2 (IntAct) [PMID 16512683]; DISC1 (BioGRID) [PMID 29961565]; DLG1 (HPRD) [PMID 12189141]; DLG3 (BioGRID/HPRD) [PMID 10026200, 33961781]; DLST (IntAct/BioGRID) [PMID 29128334]; DMAP1 (BioGRID) [PMID 35271311]; DMXL1 (BioGRID) [PMID 15840729]; DNAAF2 (IntAct/BioGRID) [PMID 27173435]; DNAAF4 (IntAct/BioGRID) [PMID 27173435]; DNAH7 (IntAct) [PMID 16512683]; DNAJC13 (BioGRID) [PMID 15840729]; DNM1L (IntAct/BioGRID) [PMID 29128334]; DOCK11 (BioGRID) [PMID 15840729]; DOCK3 (BioGRID) [PMID 15840729]; DOCK7 (BioGRID) [PMID 33961781, 35271311]; DPP4 (BioGRID) [PMID 34709727]; DRD2 (BIND/IntAct/BioGRID) [PMID 16051151, 19632986, 28298427]; DST (BioGRID) [PMID 15840729]; DUSP22 (BioGRID) [PMID 33961781]; DUX4 (BioGRID) [PMID 26816005]; E2F1 (BIND) [PMID 12808131]; ECT2 (BioGRID) [PMID 31586073].
CALM2 interacts with EDF1 (HPRD) [PMID 10816571]; EEF1D (IntAct) [PMID 20195357]; EFHD1 (BioGRID) [PMID 35271311]; EFNB3 (BioGRID) [PMID 33961781]; EFTUD2 (BioGRID) [PMID 28515276]; EGFR (BIND/IntAct/BioGRID/HPRD) [PMID 9425043, 11853560, 12153558, 12359306, 14960328, 16793002 and 6 more]; EIF1B (IntAct) [PMID 17353931]; EIF3C (BioGRID) [PMID 15840729]; EIF3H (BioGRID) [PMID 35271311]; EIF3K (BioGRID) [PMID 35271311]; EIF3M (BioGRID) [PMID 35271311]; EIF5B (IntAct/BioGRID) [PMID 27173435]; EIF6 (BioGRID) [PMID 24981860]; ELAVL1 (IntAct/BioGRID) [PMID 19322201, 20370918]; ELF2 (BioGRID) [PMID 33961781]; ELFN2 (BioGRID) [PMID 33961781]; ELMO2 (IntAct) [PMID 16512683]; EMC1 (BioGRID) [PMID 27342126]; EME1 (BioGRID) [PMID 33961781]; ENO1 (BioGRID) [PMID 24981860]; EP300 (BioGRID) [PMID 30110629]; EPHA1 (IntAct/BioGRID) [PMID 35384245]; EPHA10 (IntAct/BioGRID) [PMID 35384245]; EPHA2 (IntAct/BioGRID) [PMID 35384245]; EPHA3 (IntAct/DIP/BioGRID) [PMID 19823572, 35384245].
CALM2 interacts with EPHA4 (IntAct/BioGRID) [PMID 33961781, 35384245]; EPHA5 (IntAct/BioGRID) [PMID 35384245]; EPHA6 (IntAct/BioGRID) [PMID 35384245]; EPHA7 (IntAct/BioGRID) [PMID 35384245]; EPHA8 (IntAct/BioGRID) [PMID 35384245]; EPHB2 (IntAct/BioGRID) [PMID 35384245]; EPHB6 (IntAct/BioGRID) [PMID 35384245]; ERBB2 (IntAct/BioGRID) [PMID 15080792, 31980649, 35384245]; ERBB3 (IntAct/BioGRID) [PMID 31980649, 35384245]; ESCO1 (BioGRID) [PMID 35271311]; ESR1 (IntAct/BioGRID/HPRD) [PMID 11981030, 31527615, 33731348, 34591612]; ESR2 (IntAct/BioGRID/HPRD) [PMID 11981030, 21951318, 25604459, 29509190]; ESS2 (BioGRID) [PMID 33961781]; EWSR1 (BioGRID/HPRD) [PMID 9341188]; EZH2 (BioGRID) [PMID 36517590]; FAM83B (BioGRID) [PMID 33961781]; FAM83C (IntAct/BioGRID) [PMID 30021884]; FAS (IntAct) [PMID 14594800]; FBP1 (BioGRID) [PMID 32041737]; FBXO30 (BioGRID) [PMID 33961781]; FBXO45 (BioGRID) [PMID 35271311]; FBXO9 (BioGRID) [PMID 15840729]; FBXW7 (BioGRID) [PMID 33658012]; FBXW8 (BioGRID) [PMID 33961781]; FECH (IntAct/BioGRID) [PMID 27173435, 33961781, 35271311].
CALM2 interacts with FER (HPRD) [PMID 10411641]; FGF12 (IntAct) [PMID 25232683]; FGF13 (IntAct/DIP) [PMID 22705208, 25232683]; FGFR2 (IntAct/BioGRID) [PMID 35384245]; FGFR3 (IntAct/BioGRID) [PMID 35384245]; FGFR4 (IntAct/BioGRID) [PMID 35384245]; FKBP1B (IntAct) [PMID 19332786, 23233753]; FKBP3 (BioGRID) [PMID 15840729, 24981860]; FKBP4 (BioGRID) [PMID 7887964]; FKBP8 (BIND/IntAct/BioGRID) [PMID 15757646, 15990872, 17379601, 17942410]; FLNA (IntAct/BioGRID) [PMID 26496610, 35271311]; FLNB (BioGRID) [PMID 35271311]; FLT1 (IntAct/BioGRID) [PMID 35384245]; FLT3 (IntAct/BioGRID) [PMID 35384245]; FLT4 (IntAct/BioGRID) [PMID 35384245]; FLYWCH2 (BioGRID) [PMID 33961781]; FMC1 (BioGRID) [PMID 33961781]; FOS (IntAct/BioGRID) [PMID 35140242]; FOXC1 (BioGRID) [PMID 34551306]; FOXL1 (IntAct/BioGRID) [PMID 35140242]; FOXO1 (BioGRID) [PMID 36964488]; FURIN (BioGRID) [PMID 34709727]; GAD1 (BioGRID) [PMID 15686475]; GAD2 (BioGRID) [PMID 15686475]; GADD45GIP1 (BioGRID) [PMID 35271311].
CALM2 interacts with GAK (IntAct/BioGRID) [PMID 26496610]; GAP43 (BIND/DIP/BioGRID/HPRD) [PMID 8872303, 12805215]; GAPVD1 (BioGRID) [PMID 35831314]; GATA4 (IntAct/BioGRID) [PMID 35140242]; GCG (BioGRID) [PMID 30713523]; GCLM (IntAct/BioGRID) [PMID 21988832]; GEM (BioGRID) [PMID 8810259]; GFAP (IntAct) [PMID 32814053]; GFM2 (BioGRID) [PMID 33961781]; GGN (BioGRID) [PMID 16512683]; GH1 (IntAct) [PMID 17353931]; GID8 (IntAct/BioGRID) [PMID 27173435]; GJB1 (BioGRID/HPRD) [PMID 10852921, 30401746]; GLP1R (BIND/IntAct/HPRD) [PMID 15670850]; GLP2R (BIND/IntAct/HPRD) [PMID 15670850]; GNAS (BioGRID) [PMID 15840729]; GP1BA (BioGRID) [PMID 11468167]; GP5 (BioGRID) [PMID 11468167]; GP6 (IntAct/BioGRID) [PMID 12594225, 20946164]; GRAMD1A (BioGRID) [PMID 33961781, 35271311]; GRAMD1B (BioGRID) [PMID 33961781]; GRAMD1C (BioGRID) [PMID 33961781]; GRB2 (BioGRID) [PMID 19380743]; GRB7 (BIND/IntAct/BioGRID) [PMID 15806159]; GRIN1 (HPRD) [PMID 9728925].
CALM2 interacts with GRK1 (HPRD) [PMID 9753452]; GRK4 (BioGRID/HPRD) [PMID 9092566]; GRK5 (BioGRID) [PMID 9092566]; GRM3 (HPRD) [PMID 15494036]; GRM4 (HPRD) [PMID 15494036]; GRM5 (BioGRID/HPRD) [PMID 9242710, 11953448, 23152621]; GRM7 (HPRD) [PMID 11953448]; GSC2 (IntAct/BioGRID) [PMID 32296183]; GTF2I (BioGRID) [PMID 15840729]; H1-10 (BioGRID) [PMID 35271311]; H2AC4 (BioGRID) [PMID 27248496]; H2AC8 (BioGRID) [PMID 27248496]; H2AX (IntAct/BioGRID) [PMID 16522924, 20000738]; H2BC3 (BioGRID) [PMID 27248496]; H2BC5 (BioGRID) [PMID 35271311]; H4C1 (BioGRID) [PMID 27248496, 30804502]; H4C11 (BioGRID) [PMID 27248496, 30804502]; H4C12 (BioGRID) [PMID 27248496, 30804502]; H4C13 (BioGRID) [PMID 27248496, 30804502]; H4C14 (BioGRID) [PMID 27248496, 30804502]; H4C15 (BioGRID) [PMID 27248496, 30804502]; H4C16 (BioGRID) [PMID 27248496, 30804502]; H4C2 (BioGRID) [PMID 27248496, 30804502]; H4C3 (BioGRID) [PMID 27248496, 30804502]; H4C4 (BioGRID) [PMID 27248496, 30804502].
CALM2 interacts with H4C5 (BioGRID) [PMID 27248496, 30804502]; H4C6 (BioGRID) [PMID 27248496, 30804502]; H4C8 (BioGRID) [PMID 27248496, 30804502]; H4C9 (BioGRID) [PMID 27248496, 30804502]; HDAC4 (BioGRID) [PMID 27684187]; HDAC6 (BioGRID) [PMID 35676659]; HECW2 (BioGRID) [PMID 24163370]; HERC2 (BioGRID) [PMID 15840729]; HINT3 (BioGRID) [PMID 33961781]; HIP1 (BioGRID) [PMID 35271311]; HLA-B (IntAct) [PMID 17353931]; HLA-C (IntAct) [PMID 17353931]; HLCS (BioGRID) [PMID 33961781]; HMBOX1 (BioGRID) [PMID 35271311]; HMCES (BioGRID) [PMID 33961781]; HMG20A (BioGRID) [PMID 35271311]; HMGN1 (BioGRID) [PMID 24981860]; HMMR (BioGRID/HPRD) [PMID 10547355]; HNF1A (IntAct/BioGRID) [PMID 17353931]; HNRNPLL (BioGRID) [PMID 33961781]; HSP90AA1 (BioGRID/HPRD) [PMID 7887964, 8486648]; HSP90B1 (BioGRID) [PMID 24981860]; HSPA4 (BioGRID) [PMID 7887964]; HSPE1 (BioGRID) [PMID 24981860]; HTR2C (BioGRID/HPRD) [PMID 18768750].
CALM2 interacts with HTRA4 (IntAct/BioGRID) [PMID 31470122]; HTT (IntAct/BioGRID) [PMID 25959826, 32814053]; HUWE1 (BioGRID) [PMID 15840729]; HYPK (BioGRID) [PMID 23272104]; IDH1 (BioGRID) [PMID 31983428]; IFITM1 (BioGRID) [PMID 34709727]; IFITM3 (BioGRID) [PMID 34709727]; IGF1R (IntAct/BioGRID) [PMID 35384245]; IGF2BP3 (BioGRID) [PMID 35031058]; IKBKB (IntAct) [PMID 14743216]; IKBKE (IntAct) [PMID 14743216, 17353931]; IKBKG (IntAct) [PMID 14743216]; IL11 (BioGRID) [PMID 26726132]; IMMT (BioGRID) [PMID 15840729]; INF2 (BioGRID) [PMID 35271311]; INSR (HPRD) [PMID 12153558]; INSRR (IntAct/BioGRID) [PMID 35384245]; INVS (BIND/IntAct/BioGRID) [PMID 15723066, 21602787, 33961781]; IQCB1 (BIND/IntAct/BioGRID/HPRD) [PMID 15723066, 21565611, 21602787, 23446637, 27173435, 33961781 and 1 more]; IQCE (IntAct/BioGRID) [PMID 25416956, 32296183]; IQCG (IntAct/BioGRID) [PMID 32296183]; IQCN (IntAct/BioGRID/HPRD) [PMID 16189514, 25416956, 32296183]; IQGAP1 (IntAct/BioGRID/HPRD) [PMID 8670801, 11734550, 12446675, 18567582, 22519731, 26496610 and 3 more]; IQGAP2 (IntAct/BioGRID/HPRD) [PMID 8756646, 27173435, 33961781]; IQGAP3 (IntAct/BioGRID) [PMID 25416956, 27173435, 35271311].
CALM2 interacts with IQSEC2 (IntAct/BioGRID) [PMID 30842726, 33961781, 35271311]; IRX5 (BioGRID) [PMID 33961781]; ITFG1 (BioGRID) [PMID 25437307]; ITGA6 (BioGRID) [PMID 15840729]; ITPKA (BioGRID/HPRD) [PMID 1660262, 33961781]; ITPKB (HPRD) [PMID 9374536]; ITPR1 (BioGRID) [PMID 17696464]; ITPR2 (BioGRID) [PMID 35271311]; ITPR3 (BioGRID) [PMID 35271311]; ITPRID2 (BioGRID) [PMID 33961781, 35271311]; JAK2 (BioGRID) [PMID 12626508]; JOSD1 (IntAct/BioGRID) [PMID 19615732]; JPH3 (IntAct) [PMID 32814053]; JRK (BioGRID) [PMID 33961781]; JUP (BioGRID) [PMID 27684187]; KCNB1 (BioGRID) [PMID 26487174]; KCNE1 (IntAct) [PMID 19521339]; KCNH1 (IntAct/BioGRID) [PMID 10880439, 16478480, 20708613]; KCNIP3 (BioGRID) [PMID 17189291]; KCNN1 (IntAct/BioGRID) [PMID 32296183]; KCNN2 (IntAct/DIP/BioGRID/HPRD) [PMID 11323678, 19815520]; KCNN3 (BioGRID) [PMID 10026195]; KCNN4 (IntAct/BioGRID/HPRD) [PMID 10026195, 10880439, 29724949]; KCNQ1 (IntAct/DIP) [PMID 19521339, 25441029]; KCNQ2 (BioGRID/HPRD) [PMID 12032157].
CALM2 interacts with KCNQ3 (HPRD) [PMID 12032157]; KCNQ5 (HPRD) [PMID 12032157]; KDM3B (BioGRID) [PMID 33961781]; KDM5C (BioGRID) [PMID 15840729]; KDR (IntAct/BioGRID) [PMID 35384245]; KIAA1671 (BioGRID) [PMID 35271311]; KIF14 (BioGRID) [PMID 31586073]; KIF1A (BioGRID) [PMID 33961781, 35271311]; KIF1B (BioGRID) [PMID 15840729, 33961781, 35271311]; KIF1C (BioGRID) [PMID 33961781, 35271311]; KIF20A (BioGRID) [PMID 31586073]; KIF23 (BioGRID) [PMID 31586073, 35271311]; KRAS (IntAct/BioGRID/HPRD) [PMID 11585916, 12727204, 20802526, 27684187]; KTN1 (BioGRID) [PMID 35271311]; LACTB (BioGRID) [PMID 15840729]; LIMA1 (IntAct/BioGRID) [PMID 26496610]; LIN7A (BioGRID) [PMID 35271311]; LIN7C (BioGRID) [PMID 35271311]; LINC00839 (BioGRID) [PMID 30631154]; LMO7 (BioGRID) [PMID 15840729, 35271311]; LMTK2 (IntAct/BioGRID) [PMID 35384245]; LMTK3 (IntAct/BioGRID) [PMID 35384245]; LOXL2 (BioGRID) [PMID 31409639]; LRCH1 (BioGRID) [PMID 35271311]; LRCH2 (BioGRID) [PMID 35271311].
CALM2 interacts with LRCH3 (BioGRID) [PMID 35271311]; LRPPRC (BioGRID) [PMID 35271311]; LRRC59 (BioGRID) [PMID 35271311]; LRRFIP2 (BioGRID) [PMID 35271311]; LRRK2 (BioGRID) [PMID 20876399]; LTF (IntAct/BioGRID/HPRD) [PMID 1544444]; LTK (IntAct/BioGRID) [PMID 35384245]; LUC7L (BioGRID) [PMID 15840729]; LUZP1 (BioGRID) [PMID 35271311]; LUZP4 (BioGRID) [PMID 25662211]; LY96 (BioGRID) [PMID 15840729]; LYAR (BioGRID) [PMID 35271311]; LYST (HPRD) [PMID 11984006]; MAGEA3 (BioGRID) [PMID 31267705]; MAGED2 (BioGRID) [PMID 35271311]; MAML1 (BioGRID) [PMID 33961781]; MAP1LC3B (BioGRID) [PMID 33545068]; MAP3K1 (IntAct) [PMID 14743216]; MAP3K14 (IntAct) [PMID 14743216]; MAP3K3 (IntAct) [PMID 14743216]; MAP3K7 (IntAct) [PMID 14743216]; MAP3K8 (IntAct) [PMID 14743216]; MAP7D3 (BioGRID) [PMID 33961781, 35271311]; MAPK14 (BioGRID) [PMID 27421986]; MAPK6 (IntAct) [PMID 26972000].
CALM2 interacts with MAPRE1 (IntAct/BioGRID) [PMID 26496610]; MAPT (IntAct/BioGRID) [PMID 2123288, 21339331, 26269332, 29382714, 35063084]; MARCKS (BioGRID/HPRD) [PMID 12577052, 24981860]; MAST1 (IntAct) [PMID 35044719]; MATR3 (BioGRID) [PMID 15840729]; MAX (BIND) [PMID 12808131]; MBIP (BioGRID) [PMID 15840729]; MBP (IntAct/DIP) [PMID 22405011]; MCM2 (BioGRID) [PMID 25963833]; MCM3AP (BioGRID) [PMID 33961781]; MDH2 (BioGRID) [PMID 24981860]; MERTK (IntAct/BioGRID) [PMID 35384245]; MET (IntAct/BioGRID) [PMID 35384245]; METAP2 (BioGRID) [PMID 15840729]; MFHAS1 (IntAct/BioGRID) [PMID 29513927]; MGRN1 (BioGRID) [PMID 30230921]; MICU2 (BioGRID) [PMID 33961781]; MIF (BioGRID) [PMID 24981860]; MINK1 (HPRD) [PMID 15032605]; MIP (BioGRID/HPRD) [PMID 1790714, 2487274]; MITD1 (BioGRID) [PMID 35271311]; MORF4L1 (BioGRID) [PMID 15840729]; MOV10 (BioGRID) [PMID 22658674]; MPRIP (BioGRID) [PMID 35271311]; MRPL12 (BioGRID) [PMID 35271311].